Small proline rich proteins (SPRR)
Homo sapiens, HGNC gene groups

SPRR genes encode proteins that are strongly induced during differentiation of human epidermal keratinocytes in vitro and in vivo and are a class of cornified envelope precursor proteins. The structure of the central segments of the encoded proteins are built up from tandemly repeated units of either eight (SPRR1 and SPRR3) or nine (SPRR2) amino acids with the general consensus *K*PEP**. References: PMID:24085571, PMID:22519520, PMID:21248766.

Identifier: HGNC group 1353
Parent terms: subgroup of Epidermal differentiation complex
Child terms with annotated genes: Late cornified envelope proteins (LCE) (19)

Members (12):
SPRR1B SPRR2A SPRR3 SPRR5 SPRR2G SPRR2D SPRR2F SPRR2B SPRR2C SPRR2E SPRR1A SPRR4

Further genes annotated to more specific terms (19):
LCE1F, LCE2B, LCE4A, LCE3A, LCE3C, LCE1C, LCE3E, LCE3B, LCE3D, LCE1E, LCE2C, LCE1B, LCE7A, LCE2A, LCE5A, LCE2D, LCE6A, LCE1A, LCE1D
